TAM Receptor Signaling Activation in Cancer
Homo sapiens, Enrichr library Elsevier Pathway Collection

Set type: genes taking part in a curated pathway
Resource: http://www.transgene.ru/disease-pathways/

Genes (74):
- AKT1 (AKT serine/threonine kinase 1)
- AR (androgen receptor)
- AXL (AXL receptor tyrosine kinase)
- BAD (BCL2 associated agonist of cell death)
- BCL2 (BCL2 apoptosis regulator)
- CCL3 (C-C motif chemokine ligand 3)
- CDC42 (cell division cycle 42)
- CDH1 (cadherin 1)
- CDH2 (cadherin 2)
- CDKN1B (cyclin dependent kinase inhibitor 1B)
- CREB1 (cAMP responsive element binding protein 1)
- CSF2 (colony stimulating factor 2)
- CXCL1 (C-X-C motif chemokine ligand 1)
- CXCL2 (C-X-C motif chemokine ligand 2)
- CXCL8 (C-X-C motif chemokine ligand 8)
- EGFR (epidermal growth factor receptor)
- ERBB2 (erb-b2 receptor tyrosine kinase 2)
- ESR1 (estrogen receptor 1)
- EZH2 (enhancer of zeste 2 polycomb repressive complex 2 subunit)
- FLT3 (fms related receptor tyrosine kinase 3)
- FOS (Fos proto-oncogene, AP-1 transcription factor subunit)
- GAS6 (growth arrest specific 6)
- GRB2 (growth factor receptor bound protein 2)
- HGF (hepatocyte growth factor)
- IL1B (interleukin 1 beta)
- IL6 (interleukin 6)
- ITPR1 (inositol 1,4,5-trisphosphate receptor type 1)
- JUN (Jun proto-oncogene, AP-1 transcription factor subunit)
- MAP2K1 (mitogen-activated protein kinase kinase 1)
- MAP2K2 (mitogen-activated protein kinase kinase 2)
- MAP3K1 (mitogen-activated protein kinase kinase kinase 1)
- MAPK1 (mitogen-activated protein kinase 1)
- MAPK3 (mitogen-activated protein kinase 3)
- MDM2 (MDM2 proto-oncogene)
- MERTK (MER proto-oncogene, tyrosine kinase)
- MET (MET proto-oncogene, receptor tyrosine kinase)
- MIR199A1 (microRNA 199a-1)
- MIR34A (microRNA 34a)
- MMP9 (matrix metallopeptidase 9)
- MTOR (mechanistic target of rapamycin kinase)
- MZF1 (myeloid zinc finger 1)
- PAK1 (p21 (RAC1) activated kinase 1)
- PDPK1 (3-phosphoinositide dependent protein kinase 1)
- PGR (progesterone receptor)
- PLCG1 (phospholipase C gamma 1)
- PRKCB (protein kinase C beta)
- PROS1 (protein S)
- RAC1 (Rac family small GTPase 1)
- RAF1 (Raf-1 proto-oncogene, serine/threonine kinase)
- RALBP1 (ralA binding protein 1)
- RALGDS (ral guanine nucleotide dissociation stimulator)
- RARRES1 (retinoic acid receptor responder 1)
- RASGRF1 (Ras protein specific guanine nucleotide releasing factor 1)
- RASGRP1 (RAS guanyl releasing protein 1)
- RHOA (ras homolog family member A)
- SHC1 (SHC adaptor protein 1)
- SNAI1 (snail family transcriptional repressor 1)
- SNAI2 (snail family transcriptional repressor 2)
- SOS1 (SOS Ras/Rac guanine nucleotide exchange factor 1)
- SP1 (Sp1 transcription factor)
- SP3 (Sp3 transcription factor)
- SRC (SRC proto-oncogene, non-receptor tyrosine kinase)
- STAT3 (signal transducer and activator of transcription 3)
- TIAM1 (TIAM Rac1 associated GEF 1)
- TNK2 (tyrosine kinase non receptor 2)
- TP53 (tumor protein p53)
- TWIST1 (twist family bHLH transcription factor 1)
- TYRO3 (TYRO3 protein tyrosine kinase)
- VAV1 (vav guanine nucleotide exchange factor 1)
- VHL (von Hippel-Lindau tumor suppressor)
- VIM (vimentin)
- WT1 (WT1 transcription factor)
- WWOX (WW domain containing oxidoreductase)
- YAP1 (Yes1 associated transcriptional regulator)
